# SLVL

Organism: Homo sapiens
Source: Enrichr library DepMap CRISPR GeneDependency CellLines 2023
Set type: genes whose CRISPR knockout reduces the fitness of a cancer cell line
Resource: https://depmap.org/

Genes (333):
SPINT1, SPI1, ZC3H3, DLST, CAMK2G, CNN2, ACSM5, RAB6A, POLR1G, MTHFD1, ADSS2, HAPLN4, GPI, SCNM1, GGN, IGLON5, UNC5B, PIK3CG, CIAO2A, STRC, CPAMD8, COIL, PDCD5, FBLIM1, COX11,
WDR73, METTL23, GNB2, IRF2, RRP36, NRAS, HSF1, ZDHHC19, VTI1B, HSD17B10, ZNF778, RASA4, NPPC, TRIP6, SNRNP48, CDK6, MICOS10, SEPHS2, EFEMP2, TSEN34, GOLGA6B, HCFC1R1, MYBL2, GART, MDM2,
CEPT1, GLS, MEMO1, ASPSCR1, MED10, LYPLA2, EMC4, CAMLG, ANKRD52, POU2AF1, NME4, GNG5, ZACN, CNPY4, ADAT3, CBLL1, ZNF143, MT2A, C9orf78, SLC3A2, CACNB3, MAFG, GNMT, BRK1, ORC3,
WDR26, SLC2A1, KRTAP10-9, OR8A1, PYURF, RNF181, ATP2B4, NAMPT, PEX11B, RCC1L, IMPDH2, RTN3, LRRC37A2, C17orf58, CHTF8, DOCK2, SDHAF2, PPIH, QRSL1, MBNL1, DPY30, MPPE1, OTUB1, TADA2B, COX5B,
RDH13, UBE2Q1, RTRAF, CASC3, OR10H1, RAC3, PDCL, ZNF658, BMF, MANF, ARHGEF5, MACROH2A1, SPICE1, SAMD14, DICER1, SDHA, GOLGA8M, UMPS, NDUFA13, YPEL1, SLC25A22, KIF14, RNF168, ENPP7, AGAP2,
B3GNT4, PPM1D, RTTN, SHMT1, NACA2, ETV7, SERF2, PRRC2A, PIGH, THAP5, SLC30A1, ZNHIT1, YPEL3, RHOA, CA5A, CDKN2AIP, CAD, NFRKB, KMT2D, TRMT61A, KLHDC8A, METTL1, NASP, IPPK, JAZF1,
TBL1XR1, CD2BP2, DRAP1, INTS15, HTR3D, COX6B1, COQ2, SLC25A1, PCNX3, CFAP410, TADA3, BRI3, AK2, SLC7A5, EPHB3, NFKBIE, IMPDH1, SLC20A1, JTB, NISCH, UBE2V1, OLFML3, MRPS31, MRPL24, CYC1,
PDCD6, IDH3A, SLX9, ARID2, RPRD1B, MCMBP, CHCHD3, TACC3, EXOC2, PTBP1, TMEM230, ITSN2, SCAF11, MBD2, DPPA5, PRCC, POLQ, MED24, SUZ12, H2AC7, FAM50A, PIK3R5, CTC1, CIT, KIF22,
SRI, EP300, VTN, DNLZ, LENG8, PEF1, SLC26A5, VPS16, FAAP100, ZBTB12, CHKA, TUBB4B, JOSD1, LRWD1, ACTR5, COA5, TBC1D10C, FOXO3, VPS54, UBE2S, KRTAP5-3, KCNJ4, TSPYL5, CDC42SE1, PNKP,
GPRIN2, KRTAP10-1, HOXD13, TRIM28, MTA2, SLC19A3, RBM15, CTBP1, FANCI, TRIR, MRPS25, USP18, LIG1, SINHCAF, CNDP1, RSAD1, MTG1, PSMG1, SLC6A6, RHPN1, CCDC92, LRCH4, ARF6, ZNF217, EMC6,
BGLAP, TUBE1, SLC7A1, MED19, KXD1, TYRO3, GPAT2, NAA30, RAD51B, FBXW12, FGD5, IRF4, RFK, COXFA4, GATC, NUTM2A, BRAT1, CCNT1, FPGS, MDM4, SETD1B, SNTA1, BATF, CDS2, TEDC1,
HEMK2, PC, UNC45A, RARS2, PTP4A2, TRIM61, MRPL28, COA7, GCSH, MBTPS2, PAX5, NMNAT1, SDHB, MMGT1, INTS14, ZNF687, FBXO11, SLC25A10, SMS, TAF6L, MRPL16, ABHD11, DENND10, HSPA14, PPCDC,
CCND2, H3-3B, MRPL12, BZW1, SFTA2, BRD2, ZC3H10, PDSS1, CEP97, EBF1, TIAL1, IFITM2, OXSR1, PHC1, API5, ZBTB7A, GALK1, HK2, INHBE, BBLN, TMEM240, BHLHA15, ALKBH4, OR4D9, CCNC,
VPS52, OR4K1, BAHD1, PPM1G, RCOR2, ATIC, MZT2A, UQCRB
